dorsal root ganglion morphogenesis
Danio rerio, FishEnrichr library Phenotype GeneRIF Predicted zscore

Set type: genes predicted for the term from their co-expression with genes already linked to it

Genes (65):
- creb3l2 (cAMP responsive element binding protein 3 like 2)
- col4a6 (collagen, type IV, alpha 6)
- mmp14b (matrix metallopeptidase 14b (membrane-inserted))
- wwtr1 (WW domain containing transcription regulator 1)
- notch2 (notch receptor 2)
- gna12a (G protein subunit alpha 12a)
- col1a1b (collagen, type I, alpha 1b)
- vclb (vinculin b)
- kremen1 (kringle containing transmembrane protein 1)
- sox10 (SRY-box transcription factor 10)
- tp63 (tumor protein p63)
- cavin1b (caveolae associated protein 1b)
- mul2 (mitochondrial E3 ubiquitin protein ligase 2)
- mmp2 (matrix metallopeptidase 2)
- fgfrl1b (fibroblast growth factor receptor like 1b)
- grhl1 (grainyhead like transcription factor 1)
- mmp11a (matrix metallopeptidase 11a)
- ldb2a (LIM domain binding 2a)
- itgav (integrin subunit alpha V)
- fgfr2 (fibroblast growth factor receptor 2)
- jupa (junction plakoglobin a)
- egfra (epidermal growth factor receptor a (erythroblastic leukemia viral (v-erb-b) oncogene homolog, avian))
- nanos1 (nanos homolog 1)
- col12a1b (collagen, type XII, alpha 1b)
- net1 (neuroepithelial cell transforming 1)
- gli2a (GLI family zinc finger 2a)
- pthlha (parathyroid hormone-like hormone a)
- erbb2 (erb-b2 receptor tyrosine kinase 2)
- pdgfrb (platelet-derived growth factor receptor, beta polypeptide)
- sfrp5 (secreted frizzled-related protein 5)
- fbn3 (fibrillin 3)
- tgfb1a (transforming growth factor, beta 1a)
- dlx3b (distal-less homeobox 3b)
- jag1b (jagged canonical Notch ligand 1b)
- cldnb (claudin b)
- itga6b (integrin subunit alpha 6b)
- wnt2 (wingless-type MMTV integration site family member 2)
- tfap2c (transcription factor AP-2 gamma (activating enhancer binding protein 2 gamma))
- mmp15b (matrix metallopeptidase 15b)
- piezo1 (piezo type mechanosensitive ion channel component 1 (Er blood group))
- abrab (actin binding Rho activating protein b)
- zdhhc16a (zDHHC palmitoyltransferase 16a)
- aqp3a (aquaporin 3a)
- spint1a (serine peptidase inhibitor, Kunitz type 1 a)
- col18a1a (collagen type XVIII alpha 1 chain a)
- spred2b (sprouty related EVH1 domain containing 2b)
- itgb1a (integrin subunit beta 1a)
- erbb3b (erb-b2 receptor tyrosine kinase 3b)
- csrp1a (cysteine and glycine rich protein 1a)
- cav1 (caveolin 1)
- lmx1bb (LIM homeobox transcription factor 1, beta b)
- itga8 (integrin subunit alpha 8)
- adgrg6 (adhesion G protein-coupled receptor G6)
- lrp5 (low density lipoprotein receptor-related protein 5)
- cd2ap (CD2 associated protein)
- sox9a (SRY-box transcription factor 9a)
- pkp2 (plakophilin 2)
- myo5b (myosin VB)
- ntn2 (netrin 2)
- cyp26b1 (cytochrome P450 family 26 subfamily B member 1)
- sox9b (SRY-box transcription factor 9b)
- tbx1 (T-box transcription factor 1)
- lum (lumican)
- kank2 (KN motif and ankyrin repeat domains 2)
- wnt9a (wingless-type MMTV integration site family, member 9A)
